# hyperekplexia 4

Organism: Homo sapiens
Source: Rat Genome Database disease ontology annotations
Evidence codes: IAGP association of genotype and phenotype

A hyperekplexia that is characterized by extreme hypertonia, stiff and rigid appearance and that has material basis in homozygous mutation in the ATAD1 gene on chromosome 10q23.

Genes annotated directly (1):
- ATAD1 (ATPase family AAA domain containing 1): IAGP from OMIM; IAGP from ClinVar PMID:25741868

Identifier: DOID:0080581
Synonyms: ATAD1-related condition; HKPX4
Parent terms: is a autosomal recessive disease; is a hyperekplexia
